# HIRA (histone cell cycle regulator) (part 5 of 6)

Organism: Homo sapiens
Source: GTRD 20.06
Method: at least one ChIP-seq meta-cluster of the factor in the promoter, -1000 to +100 bp from the transcription start site

Bound genes, continued:
NDUFA10, NDUFA11, NDUFA12, NDUFA13, NDUFA2, NDUFA3, NDUFA5, NDUFA6-DT, NDUFA7, NDUFA9, NDUFAB1, NDUFAF1, NDUFAF2, NDUFAF3, NDUFAF6, NDUFAF7, NDUFAF8, NDUFB1, NDUFB10, NDUFB11, NDUFB2, NDUFB3, NDUFB6, NDUFB9, NDUFC1,
NDUFS2, NDUFS3, NDUFS4, NDUFS6, NDUFS7, NDUFS8, NDUFV1, NDUFV1-DT, NDUFV2, NDUFV2-AS1, NDUFV3, NEAT1, NEBL, NECAB3, NECAP1, NECAP2, NECTIN1, NECTIN1-AS1, NECTIN3, NEDD1, NEDD4, NEDD4L, NEDD8, NEDD8-MDP1, NEGR1,
NEIL1, NEK1, NEK10, NEK11, NEK2, NEK2-DT, NEK3, NEK4P2, NEK6, NEK7, NEK8, NEK9, NELFA, NELFB, NELFCD, NELFE, NELL2, NEMF, NEMP1, NEMP2, NEMP2-DT, NEO1, NEPRO-AS1, NES, NET1,
NETO1, NEU1, NEU3, NEUID, NEURL1, NEURL1B, NEURL2, NEURL4, NEUROD1, NEUROG2-AS1, NEXN, NEXN-AS1, NF1, NF2, NFAT5, NFATC1, NFATC2, NFATC2IP, NFATC2IP-AS1, NFATC3, NFATC4, NFE2L1, NFE2L1-DT, NFE2L2, NFE2L3,
NFIB, NFIC, NFIL3, NFIX, NFKB1, NFKB2, NFKBIA, NFKBIB, NFKBID, NFKBIL1, NFKBIZ, NFRKB, NFS1, NFU1, NFX1, NFXL1, NFYA, NFYC, NGDN, NGEF, NGFR, NGLY1, NGRN, NHEJ1, NHERF2,
NHLRC1, NHLRC2, NHLRC3, NHP2, NHS, NHSL1, NIBAN2, NIBAN3, NICN1, NID1, NID2, NIF3L1, NIFK, NIFK-AS1, NIM1K, NIN, NINJ1, NINL, NIP7, NIPA1, NIPA2, NIPAL1, NIPBL, NIPSNAP2, NIPSNAP3A,
NISCH, NIT1, NIT2, NKAIN1, NKAIN4, NKAPD1, NKAPL, NKG7, NKIRAS1, NKIRAS2, NKRF, NKTR, NKX2-5, NKX2-6, NKX3-2, NKX6-1, NKX6-2, NLE1, NLGN1, NLGN2, NLGN3, NLGN4X, NLK, NLN, NLRC5,
NLRP1, NLRP10, NLRP14, NLRP3, NLRX1, NMD3, NME1, NME1-NME2, NME2, NME3, NME4, NME6, NME7, NME9, NMI, NMNAT1, NMNAT2, NMRAL1, NMRK1, NMRK2, NMT1, NMT2, NNMT, NOA1, NOAZFP,
NOC2L, NOC4L, NOCT, NOD1, NODAL, NOG, NOL10, NOL11, NOL12, NOL3, NOL4, NOL4L, NOL6, NOL7, NOL8, NOLC1, NOM1, NOP10, NOP14, NOP16, NOP2, NOP53, NOP56, NOP58, NOP9,
NOPCHAP1, NOSIP, NOSTRIN, NOTCH1, NOTCH2, NOTCH3, NOTUM, NOVA1, NOX4, NOX5, NOXA1, NOXO1, NPAS2, NPAS4, NPAT, NPB, NPC1, NPC2, NPDC1, NPHP1, NPHP3, NPHP3-ACAD11, NPHP3-AS1, NPHP4, NPHS1,
NPIPB14P, NPIPB2, NPIPP1, NPL, NPLOC4, NPM1, NPM3, NPPC, NPR2, NPR3, NPRL2, NPRL3, NPTN, NPTX1, NPTX2, NPW, NQO1, NQO1-AS1, NQO1-DT, NQO2, NQO2-AS1, NR1D1, NR1D2, NR1H2, NR1H3,
NR1I2, NR2C1, NR2C2, NR2C2AP, NR2E1, NR2F1, NR2F1-AS1, NR2F2, NR2F2-AS1, NR2F6, NR3C1, NR3C2, NR4A1, NR4A1AS, NR4A2, NR4A3, NR6A1, NRAV, NRBF2, NRBP1, NRBP2, NRDC, NRDE2, NREP, NRF1,
NRG1, NRG3, NRG4, NRIP1, NRIP2, NRIP3, NRIP3-DT, NRM, NRN1, NRN1L, NRP1, NRP2, NRSN2, NRSN2-AS1, NRXN1, NRXN2, NRXN3, NSD1, NSD2, NSD3, NSL1, NSMAF, NSMCE1, NSMCE1-DT, NSMCE2,
NSMF, NSRP1, NSUN2, NSUN3, NSUN4, NSUN5, NSUN6, NSUN7, NT5C, NT5C3A, NT5C3B, NT5DC1, NT5DC2, NT5DC3, NT5E, NT5M, NTAN1, NTF3, NTHL1, NTM, NTMT1, NTN3, NTN4, NTNG2, NTPCR,
NTRAS, NTRK2, NUAK1, NUB1, NUBP1, NUBP2, NUBPL, NUCB2, NUCLEOLIN, NUDC, NUDCD1, NUDCD2, NUDCD3, NUDT1, NUDT11, NUDT12, NUDT15, NUDT16, NUDT16-DT, NUDT16L1, NUDT17, NUDT18, NUDT19, NUDT2, NUDT21,
NUDT22, NUDT3, NUDT4, NUDT5, NUDT6, NUDT8, NUDT9, NUFIP1, NUFIP2, NUMA1, NUMBL, NUP133, NUP153, NUP155, NUP160, NUP188, NUP205, NUP214, NUP35, NUP37, NUP42, NUP43, NUP50, NUP50-DT, NUP58,
NUP62, NUP85, NUP88, NUP93, NUP93-DT, NUP98, NUPR1, NUSAP1, NUTF2, NUTM1, NUTM2A-AS1, NWD2, NXF1, NXN, NXNL2, NXPE3, NXPH1, NXT1, NXT2, NYAP1, NYNRIN, OAF, OARD1, OAS1, OAS2,
OAS3, OASL, OASL2P, OAT, OAZ1, OAZ2, OAZ3, OBI1, OBI1-AS1, OBSCN, OBSL1, OCEL1, OCIAD1, OCIAD2, OCLN, ODAD1, ODAD2, ODAD3, ODAD4, ODC1, ODF2, ODF2-AS1, ODF2L, ODR4, OFD1,
OFD1P17, OGA, OGDH, OGDHL, OGFOD1, OGFOD2, OGFOD3, OGFR, OGFR-AS1, OGFRL1, OGG1, OGT, OIP5, OIP5-AS1, OLFM1, OLFM2, OLFML2A, OLFML2B, OLFML3, OLIG1, OLIG2, OLMALINC, OLR1, OOEP, OPA1,
OPA3, OPN1LW, OPN1SW, OPRD1, OPRL1, OPTN, OR4X2, OR52H1, OR5M5P, ORAI1, ORAI2, ORAI3, ORC1, ORC2, ORC3, ORC4, ORC5, ORC6, ORMDL1, ORMDL2, ORMDL3, OS9, OSBP2, OSBPL10, OSBPL11,
OSBPL1A, OSBPL3, OSBPL5, OSBPL7, OSBPL8, OSBPL9, OSCAR, OSCP1, OSER1, OSER1-DT, OSGEP, OSGEPL1, OSGEPL1-AS1, OSGIN1, OSGIN2, OSM, OSMR, OSR1, OSR2, OST4, OSTC, OSTCP1, OSTF1, OSTM1, OTOG,
OTOS, OTUB1, OTUD1, OTUD3, OTUD4, OTUD5, OTUD6B, OTUD6B-AS1, OTUD7B, OTULIN, OTULIN-DT, OTX1, OVCA2, OXA1L, OXA1L-DT, OXCT1, OXCT2P1, OXLD1, OXNAD1, OXR1, OXSM, OXSR1, OXTR, P2RX4, P2RY11,
P2RY6, P3H1, P3H2, P3H2-AS1, P3H3, P3H4, P4HA1, P4HA2, P4HA2-AS1, P4HA3, P4HA3-AS1, P4HB, P4HTM, PA2G4, PAAF1, PABIR2, PABIR3, PABPC1, PABPC1L, PABPC4, PABPC5, PABPC5-AS1, PABPN1, PACRG-AS3, PACRGL,
PACS1, PACS2, PACSIN1, PACSIN2, PACSIN3, PAF1, PAFAH1B1, PAFAH1B2, PAFAH1B3, PAGR1, PAH, PAICS, PAIP1, PAIP2, PAK1, PAK1IP1, PAK2, PAK3, PAK4, PALB2, PALLD, PALM2AKAP2-AS1, PALMD, PALS1, PAM,
PAM16, PAMR1, PAN2, PAN3, PANK1, PANK1-AS1, PANK2, PANK3, PANK4, PANO1, PANX1, PAPLN, PAPOLA, PAPOLB, PAPPA, PAPSS1, PAPSS2, PAQR3, PAQR4, PAQR6, PAQR8, PARAIL, PARD3B, PARD6B, PARD6G,
PARD6G-AS1, PARG, PARK7, PARL, PARN, PARP10, PARP12, PARP14, PARP15, PARP16, PARP2, PARP3, PARP4, PARP6, PARP8, PARP9, PARPBP, PARS2, PARVA, PARVB, PASK, PATJ, PATL1, PATL1-DT, PATL2,
PATZ1, PAWR, PAWRP1, PAX1, PAX2, PAX6, PAX8, PAX8-AS1, PAX9, PAXBP1, PAXBP1-AS1, PAXIP1, PAXIP1-DT, PBK, PBLD, PBRM1, PBX1, PBX2, PBX3, PBXIP1, PC, PCAT19, PCBD2, PCBP1, PCBP1-AS1,
PCBP2, PCBP4, PCCA, PCCB, PCDH15, PCDH17, PCDH18, PCDH19, PCDH7, PCDH9, PCDHA10, PCDHA11, PCDHA12, PCDHA9, PCDHAC1, PCDHB1, PCDHB1-AS1, PCDHB18P, PCDHB2, PCDHB3, PCDHGA11, PCDHGA5, PCDHGA7, PCDHGA8, PCDHGB5,
PCDHGB6, PCDHGC3, PCDHGC5, PCGF1, PCGF2, PCGF3, PCGF5, PCGF6, PCID2, PCIF1, PCLAF, PCM1, PCMT1, PCMTD1, PCMTD2, PCNA, PCNP, PCNT, PCNX1, PCNX2, PCNX3, PCNX4, PCNX4-DT, PCOLCE, PCOLCE-AS1,
PCOTH, PCSK6, PCSK7, PCSK9, PCTP, PCYOX1, PCYOX1L, PCYT1A, PCYT2, PDAP1, PDCD10, PDCD11, PDCD1LG2, PDCD2, PDCD2L, PDCD4, PDCD5, PDCD6, PDCD6IP, PDCD7, PDCL3, PDE1C, PDE2A, PDE2A-AS1, PDE3A,
PDE4A, PDE4B, PDE4B-AS1, PDE4C, PDE4D, PDE4D-AS1, PDE4DIP, PDE4DIPP6, PDE5A, PDE6B, PDE6D, PDE7A, PDE7B, PDE7B-AS1, PDE8A, PDF, PDGFA, PDGFA-DT, PDGFB, PDGFC, PDGFRA, PDGFRB, PDHA1, PDHA1P1, PDHB,
PDHX, PDIA2, PDIA3, PDIA5, PDIA6, PDK1, PDK2, PDK3, PDLIM1, PDLIM2, PDLIM3, PDLIM4, PDLIM5, PDLIM7, PDP1, PDP2, PDPK1, PDPR, PDS5A, PDSS2, PDXDC1, PDXK, PDXP-DT, PDZD2, PDZD4,
PDZD7, PDZD8, PDZK1IP1, PDZRN3, PDZRN3-AS1, PDZRN4, PEAK1, PEAR1, PEBP4, PEDS1, PEDS1-UBE2V1, PEF1, PEG10, PEG3, PELI1, PELI2, PELI3, PELO, PELO-AS1, PELP1, PELP1-DT, PEMT, PENK, PENK-AS1, PEPD,
PER1, PER3, PES1, PEX1, PEX11B, PEX11G, PEX12, PEX13, PEX14, PEX16, PEX19, PEX2, PEX26, PEX3, PEX39, PEX5, PEX6, PEX7, PFAS, PFDN1, PFDN2, PFDN4P1, PFDN5, PFDN6, PFKFB2,
PFKFB3, PFKFB3-AS1, PFKFB4, PFKL, PFKM, PFKP, PFN1, PFN2, PFN4, PGAM1, PGAM2, PGAM5, PGAP1, PGAP2, PGAP3, PGAP4, PGAP6, PGBD2, PGBD4, PGCKA1, PGD, PGGT1B, PGK1, PGLS, PGLS-DT,
PGM1, PGM2, PGM2L1, PGM3, PGM5P2, PGM5P3-AS1, PGP, PGPEP1, PGR, PGRMC1, PGRMC2, PGS1, PHACTR2, PHACTR4, PHAF1, PHAX, PHB1, PHB2, PHC1, PHC2, PHC3, PHETA2, PHF1, PHF10, PHF11,
PHF12, PHF13, PHF14, PHF19, PHF2, PHF20, PHF20L1, PHF21A, PHF23, PHF3, PHF5A, PHF7, PHIP, PHKB, PHKG2, PHLDA1, PHLDA1-AS1, PHLDA2, PHLDA3, PHLDB1, PHLDB3, PHLPP2, PHOSPHO2, PHOX2B, PHOX2B-AS1,
PHPT1, PHTF1, PHTF2, PHYH, PHYHD1, PHYHIPL, PHYKPL, PI4KA, PI4KB, PIANP, PIAS1, PIAS2, PIAS3, PIAS4, PIBF1, PICALM, PICART1, PICK1, PID1, PIDD1, PIERCE1, PIERCE2, PIEZO1, PIEZO2, PIF1,
PIGB, PIGBOS1, PIGC, PIGF, PIGG, PIGH, PIGK, PIGL, PIGN, PIGO, PIGO-AS1, PIGP, PIGQ, PIGS, PIGT, PIGU, PIGV, PIGW, PIGX, PIGZ, PIH1D1, PIH1D2, PIK3AP1, PIK3C2A, PIK3C3,
PIK3CB, PIK3CD, PIK3CD-AS2, PIK3IP1, PIK3R1, PIK3R2, PIK3R3, PIKFYVE, PILRA, PIM1, PIM3, PIMREG, PIN1, PIN1-DT, PINK1, PINX1, PIP4K2A, PIP4K2B, PIP4P1, PIP4P2, PIP5K1A, PIP5K1B, PIP5K1C, PIP5KL1, PIPOX,
PIR, PIRAT1, PISD, PITHD1, PITPNA-AS1, PITPNB, PITPNC1, PITPNM1, PITPNM2, PITPNM3, PITRM1, PITRM1-AS1, PITX1, PITX1-AS1, PITX2, PIWIL1, PIWIL2, PIWIL4, PIWIL4-AS1, PJA2, PJVK, PKD1, PKD1-AS1, PKD1L2, PKD2,
PKDCC, PKHD1L1, PKIA, PKIB, PKIG, PKM, PKMYT1, PKN1, PKN2, PKNOX2, PKNOX2-DT, PKP2, PKP3, PKP4, PLA2G12A, PLA2G15, PLA2G4A, PLA2G4C, PLA2G4D, PLA2G4E-AS1, PLA2G6, PLA2G7, PLA2R1, PLAA, PLAAT3,
PLAC8, PLAC9, PLAG1, PLAGL1, PLAGL2, PLAT, PLAU, PLAUR, PLB1, PLBD2, PLCB2, PLCB3, PLCB4, PLCD1, PLCD3, PLCD4, PLCE1, PLCG1, PLCL1, PLCL2, PLCXD2, PLD1, PLD2, PLD3, PLD6,
PLEC, PLEK2, PLEKHA1, PLEKHA2, PLEKHA4, PLEKHA5, PLEKHA7, PLEKHA8, PLEKHA8P1, PLEKHB1, PLEKHB2, PLEKHF1, PLEKHF2, PLEKHG2, PLEKHG3, PLEKHG4, PLEKHG4B, PLEKHG5, PLEKHG7, PLEKHH3, PLEKHJ1, PLEKHM1, PLEKHM3, PLEKHN1, PLEKHO1,
PLGRKT, PLIN2, PLIN3, PLK1, PLK2, PLK3, PLK4, PLK5, PLLP, PLN, PLOD1, PLOD2, PLOD3, PLP2, PLPBP, PLPP1, PLPP3, PLPP4, PLPP5, PLPP6, PLPPR2, PLPPR3, PLPPR5, PLRG1, PLS1,
PLS3, PLSCR1, PLTP, PLXDC1, PLXDC2, PLXNB1, PLXNB2, PLXNB3, PLXNC1, PLXND1, PM20D2, PMAIP1, PMCH, PMEL, PMF1, PMF1-BGLAP, PML, PMM1, PMP22, PMPCA, PMPCB, PMS1, PMS2, PMS2P3, PMS2P4,
PMVK, PNCK, PNISR, PNKD, PNKP, PNMA1, PNMA2, PNMA3, PNMA5, PNMA8A, PNMA8B, PNN, PNN-AS1, PNO1, PNP, PNPLA2, PNPLA3, PNPLA4, PNPLA6, PNPLA8, PNPT1, PNRC1, PNRC1-DT, PNRC2, POC1B-GALNT4,
POC5, PODN, PODNL1, POFUT1, POFUT2, POFUT3, POFUT4, POGK, POGLUT2, POGLUT3, POGZ, POLA1, POLA2, POLB, POLD1, POLD2, POLD3, POLD4, POLDIP2, POLDIP3, POLE, POLE2, POLE4, POLG, POLG-DT,
POLG2, POLH, POLI, POLK, POLM, POLQ, POLR1B, POLR1C, POLR1E, POLR1G, POLR1H, POLR1HASP, POLR2B, POLR2C, POLR2D, POLR2F, POLR2F-AS1, POLR2G, POLR2H, POLR2I, POLR2J3-UPK3BL2, POLR2J4, POLR2K, POLR2L, POLR2M,
POLR3B, POLR3C, POLR3D, POLR3E, POLR3F, POLR3G, POLR3GL, POLR3H, POLR3K, POM121, POM121C, POMGNT1, POMK, POMT1, POMT2, POMZP3, PON2, POP1, POP4, POP5, POP7, POPDC1, POPDC1-AS1, POPDC3, POR,
PORCN, PORCN-DT, POSTN, POTEH, POU2AF1, POU2F1, POU2F2, POU4F2, POU6F1, PPA2, PPAN, PPAN-P2RY11, PPARA, PPARD, PPARG, PPARGC1A, PPARGC1B, PPAT, PPCS, PPDPF, PPEF1, PPFIA1, PPFIA3, PPFIA4, PPFIBP1,
PPHLN1, PPIA, PPIAP41, PPIB, PPIC, PPID, PPIE, PPIEL, PPIF, PPIG, PPIH, PPIL1, PPIL2, PPIL3, PPIL6, PPIP5K2, PPL, PPM1A, PPM1B, PPM1D, PPM1F, PPM1G, PPM1J, PPM1K, PPM1K-DT,
PPM1L, PPM1M, PPM1N, PPME1, PPOX, PPP1CA, PPP1CB, PPP1CC, PPP1R10, PPP1R11, PPP1R12A, PPP1R12A-AS1, PPP1R12B, PPP1R12C, PPP1R13B, PPP1R13B-DT, PPP1R13L, PPP1R14A, PPP1R14B, PPP1R14B-AS1, PPP1R14C, PPP1R15A, PPP1R15B, PPP1R16A, PPP1R18,
PPP1R1C, PPP1R2, PPP1R21, PPP1R2B, PPP1R2C, PPP1R35, PPP1R35-AS1, PPP1R36, PPP1R37, PPP1R3A, PPP1R3B, PPP1R3C, PPP1R3D, PPP1R3E, PPP1R3F, PPP1R3G, PPP1R7, PPP1R8, PPP1R9B, PPP2CA, PPP2R1A, PPP2R1B, PPP2R2A, PPP2R2C, PPP2R2D,
PPP2R3B, PPP2R3C, PPP2R5A, PPP2R5C, PPP2R5D, PPP3CA, PPP3CA-DT, PPP3CB-AS1, PPP3CC, PPP3R1, PPP4C, PPP4R1, PPP4R2, PPP4R2P5, PPP4R3A, PPP4R3B, PPP4R3B-DT, PPP5C, PPP5D1P, PPP6R1, PPP6R2, PPP6R3, PPRC1, PPT1, PPT2,
PPT2-EGFL8, PPTC7, PPWD1, PRADC1, PRAF2, PRANCR, PRC1, PRCC, PRCD, PRCP, PRDM1, PRDM10, PRDM10-DT, PRDM11, PRDM15, PRDM16-DT, PRDM2, PRDM4, PRDM5, PRDM6, PRDM6-AS1, PRDM7, PRDM8, PRDM8-AS1, PRDX1,
PRDX5, PRDX6, PREB, PRECSIT, PRELID1, PRELID2, PRELID3A, PRELID3B, PRELID3BP5, PREP, PREPL, PRH1, PRH1-PRR4, PRICKLE1, PRICKLE2, PRICKLE2-AS3, PRICKLE2-DT, PRICKLE3, PRIM1, PRIM2, PRIMA1, PRIMPOL, PRKAA1, PRKAA2, PRKAB1,
PRKAB1-AS1, PRKAB2, PRKACA, PRKACB, PRKAG1, PRKAG2, PRKAR1A, PRKAR1B, PRKAR2A, PRKAR2A-AS1, PRKAR2B, PRKCA, PRKCB, PRKCE, PRKCH, PRKCSH, PRKCZ, PRKD1, PRKD2, PRKD3, PRKD3-DT, PRKDC, PRKG1, PRKG1-AS1, PRKG2,
PRKRA, PRKRIP1, PRKX, PRLR, PRMT1, PRMT2IP, PRMT3, PRMT5, PRMT5-DT, PRMT7, PRMT9, PRNP, PROC, PROCA1, PRODHLP, PROM1, PRORP, PRORSD1P, PROS1, PROSER1, PROSER2-AS1, PROSER3, PROX1, PROX1-AS1, PRP4K,
PRPF18, PRPF31, PRPF38A, PRPF39, PRPF39-DT, PRPF4, PRPF40A, PRPF40B, PRPF6, PRPF8, PRPH, PRPS2, PRPSAP1, PRPSAP2, PRR11, PRR12, PRR13, PRR14, PRR14L, PRR16, PRR19, PRR3, PRR4, PRR5L, PRR7,
PRRC1, PRRC2A, PRRC2B, PRRG1, PRRG2, PRRG3, PRRT1, PRRT1B, PRRT2, PRRT3, PRRT3-AS1, PRRX1, PRRX2, PRSS12, PRSS16, PRSS21, PRSS23, PRSS3, PRSS30P, PRSS35, PRTFDC1, PRTG, PRUNE1, PRXL2B, PRXL2C,
PSAT1, PSD, PSD3, PSD3-AS1, PSEN1, PSEN2, PSENEN, PSG4, PSIP1, PSMA1, PSMA2, PSMA3, PSMA3-AS1, PSMA4, PSMA5, PSMA6, PSMA7, PSMB1, PSMB10, PSMB2, PSMB3, PSMB4, PSMB5, PSMB6, PSMB8,
PSMB8-AS1, PSMB9, PSMC1, PSMC2, PSMC3IP, PSMC5, PSMC6, PSMD1, PSMD10, PSMD11, PSMD12, PSMD13, PSMD14, PSMD14-DT, PSMD2, PSMD3, PSMD4, PSMD5, PSMD6, PSMD7, PSMD7-DT, PSMD8, PSMD9, PSME1, PSME2,
PSME3, PSME3IP1, PSME4, PSMG1, PSMG2, PSMG3, PSMG3-AS1, PSMG4, PSORS1C1, PSPC1, PSPH, PSRC1, PSTK, PSTPIP1, PSTPIP2, PTAR1, PTBP1, PTBP2, PTBP3, PTCD1, PTCD3, PTCH1, PTCH2, PTCHD1, PTDSS1,
PTDSS2, PTEN, PTGDS, PTGER2, PTGER4, PTGES, PTGES2, PTGES2-DT, PTGES3, PTGES3L, PTGES3L-AARSD1, PTGFR, PTGIR, PTGR1, PTGR2, PTGR3, PTGS1, PTGS2, PTH2R, PTHLH, PTK2, PTK2B, PTK7, PTMA, PTMS,
PTOV1, PTOV1-AS1, PTP4A1, PTP4A2, PTP4A3, PTPA, PTPDC1, PTPMT1, PTPN1, PTPN11, PTPN12, PTPN13, PTPN14, PTPN18, PTPN2, PTPN20, PTPN21, PTPN23, PTPN23-DT, PTPN4, PTPN5, PTPN9, PTPRA, PTPRCAP, PTPRE,
PTPRF, PTPRG, PTPRG-AS1, PTPRH, PTPRJ, PTPRK, PTPRM, PTPRN, PTPRO, PTPRS, PTPRT, PTPRT-DT, PTPRU, PTRH2, PTRHD1, PTS, PTTG1, PTTG1IP, PTX3, PUDP, PUF60, PUM1, PUM2, PUM3, PURA,
PURB, PURG, PUS1, PUS10, PUS7, PUS7L, PUSL1, PVR, PVT1, PWWP2A, PWWP2B, PWWP3A, PXDC1, PXDN, PXDNL, PXK, PXMP2, PXMP4, PXN, PXN-AS1, PXT1, PXYLP1, PYCARD, PYCARD-AS1, PYCR1,
PYCR2, PYCR3, PYGB, PYGL, PYGM, PYGO1, PYGO2, PYM1, PYROXD1, PYROXD2, PYURF, PYY, PYY2, QARS1, QDPR, QKI, QNG1, QPCT, QPCTL, QPRT, QRFP, QRFPR, QRICH1, QRICH2, QRSL1,
QSER1, QSOX1, QTGAL, QTMAN-AS1, QTRT1, QTRT2, R3HCC1, R3HDM1, R3HDM2, R3HDM2-DT, R3HDM4, RAB10, RAB11A, RAB11B, RAB11B-AS1, RAB11FIP3, RAB11FIP5, RAB13, RAB14, RAB15, RAB18, RAB1B, RAB20, RAB21, RAB22A,
RAB23, RAB24, RAB26, RAB27A, RAB27B, RAB28, RAB29, RAB2A, RAB2B, RAB30, RAB30-DT, RAB31, RAB32, RAB33A, RAB33B, RAB33B-AS1, RAB34, RAB35, RAB35-AS1, RAB37, RAB3A, RAB3GAP2, RAB3IL1, RAB40B, RAB40C,
RAB43, RAB4A, RAB4A-AS1, RAB4B, RAB5A, RAB5B, RAB5C, RAB5IF, RAB6A, RAB6B, RAB7A, RAB8A, RAB8B, RAB9B, RABAC1, RABEP2, RABEPK, RABGAP1, RABGAP1L, RABGAP1L-DT, RABGEF1, RABGEF1P1, RABGGTA, RABGGTB, RABIF,
RABL2B, RABL3, RABL6, RAC1, RAC2, RAC3, RACGAP1, RACK1, RAD1, RAD17, RAD21, RAD21-AS1, RAD21L1, RAD23A, RAD23B, RAD50, RAD51, RAD51AP1, RAD51AP2, RAD51B, RAD51C, RAD52, RAD54B, RAD54L, RAD9A,
RAD9B, RADIL, RAE1, RAET1E, RAET1E-AS1, RAET1K, RAF1, RAG1, RAG2, RAI1, RAI14, RALA, RALB, RALBP1, RALGAPA1, RALGAPA1P1, RALGAPB, RALGDS, RALGPS1, RALGPS2, RALY, RALYL, RAMAC, RAMP2-AS1, RAN,
RANBP1, RANBP10, RANBP17, RANBP2, RANBP3, RANBP6, RANBP9, RANGAP1, RANGRF, RAP1B, RAP1GAP, RAP1GAP2, RAP1GAP2-AS1, RAP1GDS1, RAP2A, RAP2B, RAP2C-AS1, RAPGEF2, RAPGEF3, RAPGEF4, RAPGEF4-AS1, RAPGEF6, RAPGEFL1, RAPH1, RAPSN,
RARA, RARB, RARG, RARRES1, RARRES2P6, RARS1, RARS2, RASA1, RASA2, RASA4, RASAL2, RASD2, RASEF, RASGEF1A, RASGRF2, RASGRP1, RASGRP2, RASGRP3, RASIP1, RASL11A, RASL11B, RASL12, RASSF1, RASSF1-AS1, RASSF2,
RASSF3, RASSF3-AS1, RASSF4, RASSF5, RASSF8, RASSF8-AS1, RAVER1, RAX, RB1-DT, RB1CC1, RBAKDN, RBBP4, RBBP5, RBBP6, RBBP7, RBBP8, RBCK1, RBFA, RBFADN, RBFOX1, RBFOX2, RBFOX3, RBIS, RBKS, RBL1,
RBL2, RBM10, RBM12, RBM12B, RBM12B-DT, RBM14, RBM14-RBM4, RBM15, RBM15-AS1, RBM15B, RBM17, RBM18, RBM19, RBM20, RBM22, RBM23, RBM24, RBM25, RBM26, RBM26-AS1, RBM27, RBM27-POU4F3, RBM28, RBM3, RBM33,
RBM33-DT, RBM34, RBM39, RBM4, RBM42, RBM43, RBM48, RBM4B, RBM5, RBM6, RBM7, RBMS1, RBMS2, RBMS3, RBMS3-AS2, RBMS3-AS3, RBMX, RBMXL1, RBP1, RBP4, RBPJ, RBPMS, RBPMS-AS1, RBX1, RC3H2,
RCAN1, RCAN3, RCBTB2, RCC1, RCC1L, RCC2, RCC2-AS1, RCCD1, RCE1, RCHY1, RCL1, RCN1, RCN3, RCOR1, RCOR2, RCOR3, RDH10, RDH14, RDH5, RDM1, RDUR, RDX, REC8, RECK, RECQL,
RECQL4, RECQL5, REEP2, REEP3, REEP4, REEP5, REL, REL-DT, RELA, RELB, RELCH, RELL2, RELN, REM2, REPIN1, REPS1, RER1, RERE, RERG, RESF1, RESP18, REST, RETREG1, RETREG2, REV1,
REV3L, REX1BD, REXO1, REXO2, REXO4, REXO5, RF02164, RFC1, RFC2, RFC3, RFC4, RFC5, RFESD, RFFL, RFK, RFNG, RFPL2, RFT1, RFTN1, RFTN2, RFX1, RFX2, RFX3, RFX4, RFX5,
RFX7, RFX8, RFXANK, RGCC, RGL1, RGL2, RGMB, RGMB-AS1, RGP1, RGPD3, RGS10, RGS12, RGS14, RGS17, RGS19, RGS2, RGS20, RGS3, RGS9, RGS9BP, RHBDD1, RHBDD2, RHBDD3, RHBDF1, RHBDF2,
RHBDL1, RHCE, RHEB, RHEBL1, RHNO1, RHOA, RHOB, RHOBTB2, RHOBTB2-AS1, RHOBTB3, RHOC, RHOF, RHOG, RHOJ, RHOQ, RHOT1, RHOT2, RHOU, RHPN1-AS1, RIBC1, RIBC2, RIC1, RIC3, RIC3-DT, RIC8A,
RIC8B, RICTOR, RIDA, RIF1, RIGI, RILP, RILPL2, RIMKLB, RIMOC1, RIMS1, RIN1, RIN2, RIN3, RING1, RINT1, RIOX2, RIPK1, RIPK2, RIPOR1, RIPOR2, RIPOR3, RIPOR3-AS1, RIPPLY2, RIT1, RITA1,
RLF, RLIG1, RLN3, RMC1, RMDN1, RMDN2, RMDN3, RMI1, RMI2, RMND1, RMND5A, RMP24, RMP64, RMRP, RMST, RN7SK, RN7SKP11, RN7SKP114, RN7SKP16, RN7SKP175, RN7SKP190, RN7SKP64, RN7SKP76, RN7SKP8, RN7SKP83,
RN7SL1, RN7SL181P, RN7SL186P, RN7SL2, RN7SL208P, RN7SL222P, RN7SL266P, RN7SL3, RN7SL30P, RN7SL32P, RN7SL371P, RN7SL402P, RN7SL408P, RN7SL443P, RN7SL446P, RN7SL471P, RN7SL472P, RN7SL473P, RN7SL518P, RN7SL521P, RN7SL525P, RN7SL600P, RN7SL629P, RN7SL657P, RN7SL688P,
RN7SL728P, RN7SL734P, RN7SL749P, RN7SL832P, RN7SL850P, RN7SL851P, RN7SL87P, RNA5-8SP5, RNA5S11, RNA5S12, RNA5S13, RNA5S17, RNA5S6, RNA5SP115, RNA5SP152, RNA5SP155, RNA5SP174, RNA5SP175, RNA5SP179, RNA5SP18, RNA5SP181, RNA5SP21, RNA5SP218, RNA5SP241, RNA5SP243,
RNA5SP321, RNA5SP379, RNA5SP385, RNA5SP390, RNA5SP392, RNA5SP40, RNA5SP44, RNA5SP467, RNA5SP488, RNA5SP492, RNA5SP530, RNA5SP89, RNASE11, RNASE4, RNASEH1, RNASEH1-DT, RNASEH2A, RNASEH2C, RNASEK, RNASEK-C17orf49, RNASET2, RND2, RND3, RNF10, RNF103,
RNF111, RNF113A, RNF113B, RNF114, RNF115, RNF121, RNF123, RNF126, RNF128, RNF13, RNF130, RNF135, RNF138, RNF138P2, RNF139, RNF139-DT, RNF14, RNF141, RNF144A, RNF145, RNF146, RNF149, RNF150, RNF152, RNF157,
RNF166, RNF167, RNF170, RNF181, RNF182, RNF185, RNF187, RNF19A, RNF19B, RNF2, RNF207, RNF212, RNF213, RNF213-AS1, RNF214, RNF215, RNF216, RNF216P1, RNF217, RNF217-AS1, RNF220, RNF223, RNF225, RNF227, RNF31,
RNF32, RNF32-DT, RNF38, RNF4, RNF40, RNF41, RNF44, RNF5, RNF6, RNF7, RNFT1, RNFT1-DT, RNFT2, RNGTT, RNH1, RNMT, RNPEP, RNPEPL1, RNPS1, RNU1-1, RNU1-108P, RNU1-114P, RNU1-151P, RNU1-153P, RNU1-154P,
RNU1-2, RNU1-58P, RNU1-5P, RNU1-6P, RNU1-93P, RNU11, RNU12, RNU2-17P, RNU2-2, RNU2-51P, RNU2-63P, RNU4-1, RNU4-2, RNU4ATAC, RNU4ATAC11P, RNU5A-1, RNU5A-8P, RNU5B-1, RNU5E-1, RNU5E-6P, RNU5F-1, RNU6-1, RNU6-1013P, RNU6-1039P, RNU6-105P,
RNU6-107P, RNU6-1116P, RNU6-1154P, RNU6-1214P, RNU6-1222P, RNU6-1231P, RNU6-1238P, RNU6-1291P, RNU6-12P, RNU6-178P, RNU6-188P, RNU6-2, RNU6-263P, RNU6-268P, RNU6-295P, RNU6-31P, RNU6-32P, RNU6-346P, RNU6-380P, RNU6-398P, RNU6-430P, RNU6-450P, RNU6-541P, RNU6-563P, RNU6-57P,
RNU6-696P, RNU6-7, RNU6-784P, RNU6-8, RNU6-826P, RNU6-885P, RNU6-9, RNU6-918P, RNU6-921P, RNU6-923P, RNU6-92P, RNU6-939P, RNU6-951P, RNU6-955P, RNU6-993P, RNU6ATAC, RNU6ATAC32P, RNU6ATAC38P, RNU7-1, RNU7-140P, RNU7-25P, RNU7-27P, RNU7-40P, RNU7-50P, RNVU1-1,
RNVU1-14, RNVU1-15, RNVU1-17, RNVU1-18, RNVU1-19, RNVU1-2, RNVU1-21, RNVU1-22, RNVU1-26, RNVU1-27, RNVU1-28, RNVU1-2A, RNVU1-3, RNVU1-31, RNVU1-4, RNY1, RNY3, RNY4, RNY4P37, RO60, ROBO1, ROBO2, ROBO3, ROCK1, ROCK1P1,
ROCK2, ROGDI, ROM1, ROMO1, ROPN1L, ROR1, ROR2, RORA, RORA-AS1, RP9, RPA1, RPA2, RPA3, RPAIN, RPAP2, RPGRIP1L, RPH3AL, RPIA, RPL10, RPL10A, RPL10P17, RPL11, RPL12, RPL13, RPL13A,
RPL13P2, RPL13P5, RPL14, RPL15, RPL17, RPL17-C18orf32, RPL17P50, RPL18, RPL18A, RPL18AP10, RPL19, RPL21, RPL22, RPL22L1, RPL23, RPL23A, RPL23AP5, RPL23AP79, RPL23AP82, RPL23AP97, RPL23P3, RPL24, RPL26L1, RPL26L1-AS1, RPL27,
RPL27A, RPL28, RPL3, RPL30, RPL31P2, RPL31P21, RPL34, RPL34-DT, RPL34P5, RPL35A, RPL36, RPL36AL, RPL37, RPL37A, RPL37A-DT, RPL39, RPL4, RPL41, RPL5, RPL5P24, RPL6, RPL6P10, RPL7, RPL7A, RPL7AP58,
RPL7AP60, RPL7AP82, RPL7L1, RPL7P30, RPL8, RPL8P5, RPL9, RPL9P24, RPLP0, RPLP1, RPLP2, RPN1, RPN2, RPP14, RPP21, RPP25L, RPP38, RPP38-DT, RPP40, RPPH1, RPRD1B, RPRD2, RPRM, RPS10P1, RPS11,
RPS11P5, RPS12, RPS13, RPS13P4, RPS14, RPS15, RPS15A, RPS15AP11, RPS16, RPS17, RPS18, RPS19, RPS19BP1, RPS2, RPS20, RPS20P28, RPS20P29, RPS20P9, RPS21, RPS21-DT, RPS23, RPS25, RPS26, RPS27, RPS27A,
RPS27AP6, RPS27L, RPS27P30, RPS28, RPS29, RPS3, RPS3A, RPS3AP24, RPS4X, RPS4XP11, RPS4XP16, RPS5, RPS6, RPS6KA2, RPS6KA4, RPS6KA5, RPS6KB1, RPS6P11, RPS6P8, RPS7, RPS8, RPS8P6, RPS9, RPSA, RPSAP31,
RPSAP46, RPSAP52, RPSAP65, RPTOR, RPUSD2, RPUSD3, RPUSD4, RRAD, RRAGA, RRAGB, RRAGC, RRAGC-DT, RRAGD, RRAS, RRAS2, RRBP1, RREB1, RRM1, RRM2, RRM2B, RRM2P2, RRN3, RRN3P1, RRP1, RRP12,
RRP15, RRP1B, RRP36, RRP7A, RRP7BP, RRP8, RRP9, RRS1, RRS1-DT, RSAD1, RSAD2, RSBN1, RSBN1L, RSF1, RSL1D1, RSL24D1, RSPH10B, RSPH3, RSPH4A, RSPH6A, RSPRY1, RSRC1, RSRC2, RSRP1, RTBDN,
RTEL1, RTEL1-TNFRSF6B, RTF1, RTF2, RTKN, RTKN2, RTL10, RTL8A, RTL8C, RTN3, RTN4, RTN4IP1, RTN4RL2, RTP3, RTRAF, RTTN, RUBCN, RUBCNL, RUFY1, RUFY1-AS1, RUFY2, RUFY3, RUMY1, RUNDC1, RUNDC3A,
RUNDC3B, RUNX1T1, RUNX2, RUNX3, RUSC1, RUSC1-AS1, RUSC2, RUSF1, RUSF1-DT, RUVBL1, RUVBL2, RWDD1, RWDD2A, RWDD2B, RWDD3, RWDD3-DT, RXFP1, RXFP4, RXRA, RXYLT1, RYK, RYR2, RYR3, RYR3-DT, S100A1,
S100A10, S100A11, S100A13, S100A16, S100A2, S100A3, S100A4, S100A6, S100PBP, S1PR1, S1PR2, SAAL1, SAC3D1, SACK1B, SACK1E, SACK1F, SACM1L, SACS, SAE1, SAFB, SAFB2, SALL1, SALL3, SAMD10, SAMD11,
SAMD12, SAMD13, SAMD14, SAMD3, SAMD4A, SAMD5, SAMD8, SAMD9, SAMHD1, SAMM50, SAMMSON, SAMTOR, SANBR, SAP130, SAP18, SAP25, SAP30, SAP30-DT, SAP30BP, SAP30L, SAPCD2P2, SAPCD2P4, SAR1A, SAR1B, SARAF,
SARM1, SARNP, SARS2, SART1, SART3, SASH1, SAT1, SAT1-DT, SAT2, SATB1, SATB2, SATB2-AS1, SAV1, SAXO1, SBDS, SBDSP1, SBF1, SBF2, SBF2-AS1, SBK1, SBNO1, SBNO1-AS1, SBNO2, SCAANT1, SCAF11,
SCAF4, SCAF8, SCAMP1, SCAMP1-AS1, SCAMP2, SCAMP3, SCAMP4, SCAMP5, SCAND1, SCAND3, SCAP, SCAPER, SCARA3, SCARB2, SCARF2, SCARNA11, SCARNA13, SCARNA16, SCARNA17, SCARNA2, SCARNA7, SCAT8, SCD, SCD5, SCDAL,
SCFD1, SCFD2, SCG2, SCG5, SCHIP1, SCHLAP1, SCLT1, SCLY, SCMH1, SCMH1-DT, SCML1, SCN1B, SCN7A, SCN8A, SCN9A, SCNN1A, SCNN1B, SCNN1D, SCNN1G, SCO1, SCO2, SCP2, SCPEP1, SCRIB, SCRN3,
SCTR-AS1, SCUBE1, SCUBE3, SCX, SCYL1, SDAD1, SDAD1P1, SDC1, SDC2, SDCBP, SDCBP2, SDCBP2-AS1, SDCCAG8, SDE2, SDF2, SDF2L1, SDF4, SDHA, SDHAF1, SDHAF2, SDHAF3, SDHAF4, SDHAP1, SDHAP2, SDHAP3,
SDHAP4, SDHB, SDHD, SDK1, SDR16C5, SDR16C6P, SDR39U1, SEC11A, SEC11C, SEC13, SEC14L1, SEC14L2, SEC14L5, SEC16A, SEC1P, SEC22A, SEC22C, SEC23A, SEC23A-AS1, SEC23B, SEC23IP, SEC24A, SEC24B, SEC24B-AS1, SEC24C,
SEC24D, SEC31A, SEC31B, SEC61A1, SEC61A2, SEC61B, SEC61G, SEC61G-DT, SEC62, SEC63, SECISBP2, SEH1L, SEL1L, SEL1L2, SEL1L3, SELENOF, SELENOH, SELENOM, SELENON, SELENOO, SELENOT, SELENOW, SEMA3A, SEMA3B, SEMA3C,
SEMA3D, SEMA3E, SEMA3F-AS1, SEMA4A, SEMA4B, SEMA4C, SEMA4G, SEMA5A, SEMA5B, SEMA6A, SEMA6C, SEMA6D, SEMA7A, SENP1, SENP2, SENP6, SENP7, SENP8, SEPHS1, SEPSECS, SEPTIN1, SEPTIN10, SEPTIN11, SEPTIN2, SEPTIN4-AS1,
SEPTIN5, SEPTIN7, SEPTIN7-DT, SEPTIN7P13, SEPTIN7P2, SEPTIN7P7, SEPTIN8, SEPTIN9, SERAC1, SERBP1, SERF2, SERGEF, SERHL, SERHL2, SERINC1, SERINC2, SERINC3, SERINC4, SERINC5, SERP1, SERPINB1, SERPINB6, SERPINB7, SERPINB8, SERPINE1,
SERPINE2, SERPING1, SERPINH1, SERPINI1, SERTAD1, SERTAD2, SERTAD3, SERTAD4, SESN1, SESN2, SESN3, SESTD1, SET, SETBP1, SETBP1-DT, SETD1A, SETD1B, SETD2, SETD3, SETD4, SETD5, SETD6, SETD9, SETDB1, SETDB2,
SEZ6L, SF1, SF3A1, SF3A2, SF3A3, SF3B1, SF3B2, SF3B3, SF3B4, SF3B5, SF3B6, SFI1, SFMBT1, SFPQ, SFRP1, SFRP4, SFSWAP, SFT2D1, SFT2D3, SFTPC, SFXN1, SFXN2, SFXN4, SFXN5, SGCA,
SGCE, SGF29, SGIP1, SGK1, SGK3, SGMS1, SGMS2, SGO1, SGO2, SGPL1, SGPP1, SGSH, SGSM1, SGSM2, SGSM3, SGTB, SH2B1, SH2B2, SH2B3, SH2D2A, SH2D3A, SH2D3C, SH2D4A, SH2D5, SH2D6,
SH2D7, SH3BGR, SH3BGRL, SH3BGRL3, SH3BP1, SH3BP2, SH3BP4, SH3BP5L, SH3D19, SH3GLB1, SH3PXD2A-AS1, SH3PXD2B, SH3RF1, SH3RF2, SH3TC1, SH3TC2, SH3TC2-DT, SH3YL1, SHANK1, SHANK2, SHARPIN, SHB, SHBG, SHC1, SHC4,
SHCBP1, SHCBP1L, SHE, SHF, SHFL, SHISA2, SHISA3, SHISA4, SHISA5, SHISA6, SHISA7, SHISA9, SHISAL2A, SHKBP1, SHLD2, SHLD3, SHMT1, SHMT2, SHOC1, SHOC2, SHOX2, SHPK, SHPRH, SHQ1, SHROOM1,
SHROOM2, SHROOM3, SHROOM4, SHTN1, SIAE, SIAH1, SIAH2, SIDT1, SIDT2, SIGIRR, SIGLEC15, SIGMAR1, SIK2, SIK3, SIKE1, SIM1, SIM2, SIN3A, SINHCAF, SIPA1, SIPA1L1, SIPA1L2, SIPA1L3, SIRAL1, SIRAL2,
SIRLNT, SIRPA, SIRT1, SIRT2, SIRT3, SIRT5, SIRT7, SIVA1, SIX1, SIX3-AS1, SIX4, SIX5, SKA3, SKAP2, SKI, SKIC2, SKIC3, SKIC8, SKIDA1, SKIL, SKOR1, SKOR1-AS1, SKOR2, SKP1, SKP2,
SLAIN1, SLBP, SLC10A7, SLC11A2, SLC12A2, SLC12A2-DT, SLC12A4, SLC12A5-AS1, SLC12A6, SLC12A7, SLC12A8, SLC12A9, SLC14A1, SLC15A3, SLC15A4, SLC16A1, SLC16A12, SLC16A2, SLC16A3, SLC16A6, SLC16A7, SLC17A3, SLC17A5, SLC17A7, SLC18B1,
SLC19A1, SLC19A2, SLC1A2, SLC1A3, SLC1A4, SLC1A5, SLC1A6, SLC20A1, SLC20A2, SLC22A17, SLC22A20P, SLC22A23, SLC22A31, SLC22A4, SLC22A5, SLC22A8, SLC23A2, SLC23A3, SLC24A1, SLC24A3, SLC24A4, SLC25A10, SLC25A11, SLC25A12, SLC25A14,
SLC25A15, SLC25A16, SLC25A19, SLC25A2, SLC25A21, SLC25A22, SLC25A23, SLC25A24, SLC25A25, SLC25A26, SLC25A28, SLC25A29, SLC25A3, SLC25A30, SLC25A32, SLC25A33, SLC25A34, SLC25A35, SLC25A36, SLC25A37, SLC25A38, SLC25A39, SLC25A3P1, SLC25A4, SLC25A40,
SLC25A42, SLC25A43, SLC25A44, SLC25A45, SLC25A46, SLC25A5, SLC25A5-AS1, SLC25A51, SLC25A53, SLC25A6, SLC26A10P, SLC26A11, SLC26A2, SLC26A6, SLC27A1, SLC27A3, SLC27A4, SLC27A5, SLC27A6, SLC29A1, SLC2A1, SLC2A1-DT, SLC2A10, SLC2A12, SLC2A13,
SLC2A14, SLC2A3, SLC2A4RG, SLC2A5, SLC2A6, SLC2A8, SLC30A1, SLC30A2, SLC30A3, SLC30A4, SLC30A5, SLC30A6, SLC30A6-DT, SLC30A7, SLC30A9, SLC31A1, SLC33A1, SLC33A2, SLC34A2, SLC35A1, SLC35A2, SLC35A3, SLC35A4, SLC35A5, SLC35B1
